Gene list: Baller-Gerold syndrome
Species: Homo sapiens
Database: Enrichr library Rare Diseases AutoRIF ARCHS4 Predictions
Set type: genes associated with a disease
Resource: https://amp.pharm.mssm.edu/geneshot/

Genes (200):
CENPU, HEATR1, TUBA1B, KIF14, HNRNPD, IGF2BP3, E2F1, PRC1, TRIM28, ATAD2, RFWD3, WDR62, SRRT, KIF22, TACC3, TUBB, CSE1L, KIFC1, CHTF18, CHD4, CDC6, RUMY2, CCNB1, CENPF, PRPF8,
CNOT1, CPSF1, SMC4, SMPD4, EXO1, HDGF, TPX2, HNRNPL, CCNA2, FANCI, PFAS, TCOF1, MYBL2, GCN1, GINS1, KHSRP, XPO5, U2AF2, STIL, IGF2BP1, GTSE1, FBXO5, MELK, CDCA5, KIF11,
CDT1, SSRP1, DDX11, MCM5, NCAPG2, TYMS, RANBP1, NSD2, KPNB1, RACGAP1, EIF3B, DGCR8, FEN1, ALYREF, HNRNPA2B1, BRCA1, AHCY, NEMP1, CBX2, DEPDC1, CCNB2, PA2G4, LMNB2, CDK1, TIMELESS,
KIF4A, CDC25C, NUP188, MDC1, POLD1, UBE2S, HNRNPA1, CDC25A, SMC1A, HMMR, VARS1, HNRNPA3, NASP, ASPM, CEP85, TONSL, CIP2A, CDC20, SPAG5, SKA3, NUSAP1, MAD2L1, HJURP, PARP1, CTPS1,
FOXM1, TROAP, NUF2, ZBTB12, NCAPG, RAD51AP1, WDHD1, PRRC2A, RP11-22B23.1, SUPT16H, ORC1, CAD, CHAF1A, IQGAP3, INCENP, CDCA8, RRM2, POLA1, MCM7, DHFR, H2AX, KIF15, TICRR, HNRNPU, TOP2A,
NT5DC2, PKMYT1, SERBP1, RRM1, ESPL1, KNTC1, NUP153, RAD54L, BUB1, NCAPD2, ARHGAP11A, TMPO, SFPQ, RCC2, KIF20A, HCFC1, CDC45, NCAPD3, UBA2, LMNB1, SNRPA, NCAPH, MCM4, NUP205, MCM3,
MDN1, DHX9, KIF23, SMARCD1, PRKDC, TCF3, PAICS, PTBP1, CIT, ECT2, XRCC5, NDC1, HNRNPAB, YBX1, FANCA, NONO, TFDP1, HNRNPUL1, HASPIN, CCNF, SMARCC1, PLK4, MKI67, POLE, SRSF1,
KIF2C, MCM2, CKAP5, ZWINT, RUMY3, SF3B3, MYBBP1A, CDCA2, RFC3, RCC1, TTK, XPO1, RUMY4, BUB1B, LIG1, FUS, PLK1, BIRC5, HMGB2, MCM10, SNRNP200, IPO5, DTL, ILF3, EZH2
